Organism: Gallus gallus
Source: Gene Ontology annotations
Aspect: biological process
Evidence codes: IEA electronic annotation; ISS sequence or structural similarity

Genes annotated directly (2):
- ADIPOQ (adiponectin, C1Q and collagen domain containing): involved in, IEA
- QKI (QKI, KH domain containing RNA binding): involved in, ISS

GO term: negative regulation of macrophage differentiation
Any process that stops, prevents, or reduces the frequency, rate or extent of macrophage differentiation.
Identifier: GO:0045650
Synonyms: down regulation of macrophage differentiation; down-regulation of macrophage differentiation; downregulation of macrophage differentiation
Parent terms: is a negative regulation of myeloid leukocyte differentiation; is a regulation of macrophage differentiation
Regulates: negatively regulates macrophage differentiation
